EGR3 (early growth response 3) (part 6 of 7)
Homo sapiens, GTRD 20.06

Method: at least one ChIP-seq meta-cluster of the factor in the promoter, -1000 to +100 bp from the transcription start site

Bound genes, continued:
PCNT, PCNX1, PCNX2, PCNX3, PCNX4, PCOLCE, PCOLCE-AS1, PCOLCE2, PCP4L1, PCSK1N, PCSK2, PCSK4, PCSK5, PCSK6, PCSK6-AS1, PCSK7, PCSK9, PCTP, PCYOX1, PCYOX1L, PCYT1A, PCYT2, PDAP1, PDCD1, PDCD10,
PDCD11, PDCD2, PDCD2L, PDCD5, PDCD6, PDCD6IP, PDCD6IPP2, PDCL3, PDE11A, PDE1B, PDE2A, PDE3A, PDE3B, PDE4A, PDE4B, PDE4C, PDE4D, PDE4D-AS1, PDE4DIP, PDE4DIPP6, PDE5A, PDE6B, PDE6D, PDE7B, PDE7B-AS1,
PDE8A, PDE9A, PDF, PDGFA, PDGFA-DT, PDGFB, PDGFC, PDGFD, PDGFRA, PDGFRB, PDGFRL, PDHA1, PDHB, PDHX, PDIA3, PDIA4, PDIA5, PDIA6, PDIK1L, PDK1, PDK2, PDK4, PDLIM2, PDLIM3, PDLIM4,
PDLIM5, PDLIM7, PDP1, PDP2, PDPK1, PDPN, PDPR, PDPR2P, PDRG1, PDS5A, PDS5B, PDSS2, PDXDC1, PDXDC2P, PDXDC2P-NPIPB14P, PDXK, PDXP-DT, PDYN, PDZD11, PDZD2, PDZD4, PDZD7, PDZD8, PDZD9, PDZK1,
PDZPH1P, PDZRN3, PDZRN4, PEA15, PEA15-AS1, PEAK1, PEAK3, PEAR1, PEBP4, PEBP4-AS1, PECAM1, PEDS1, PEDS1-UBE2V1, PEF1, PELATON, PELI1, PELI2, PELI3, PELP1, PELP1-DT, PEMT, PEPD, PER1, PER2, PER3,
PERP, PES1, PEX1, PEX10, PEX11A, PEX11B, PEX11G, PEX12, PEX13, PEX14, PEX16, PEX19, PEX2, PEX26, PEX3, PEX39, PEX5, PEX5L, PEX7, PFAS, PFDN1, PFDN2, PFDN4, PFDN4P3, PFDN5,
PFDN6, PFKFB1, PFKFB2, PFKFB3, PFKFB3-AS1, PFKFB4, PFKL, PFKM, PFKP, PFKP-DT, PFN1, PFN2, PFN4, PGAM1, PGAM2, PGAM5, PGAP1, PGAP2, PGAP3, PGAP4, PGAP6, PGBD2, PGBD4, PGBD5, PGCKA1,
PGD, PGF, PGGHG, PGK1, PGLS, PGLS-DT, PGLYRP2, PGLYRP3, PGLYRP4, PGM1, PGM2, PGM3, PGM5, PGM5P2, PGP, PGPEP1, PGR, PGRMC1, PGRMC2, PGS1, PHACTR2, PHACTR3, PHACTR4, PHAF1, PHAX,
PHB1, PHB2, PHC1, PHC2, PHC3, PHETA1, PHETA2, PHF1, PHF10, PHF11, PHF12, PHF13, PHF14, PHF19, PHF2, PHF20, PHF20L1, PHF21A, PHF21B, PHF23, PHF24, PHF3, PHF5A, PHF6, PHF7,
PHF8, PHGDH, PHIP, PHKA1, PHKA2, PHKB, PHKG2, PHLDA1, PHLDA2, PHLDA3, PHLDB1, PHLDB2, PHLDB3, PHLPP1, PHLPP2, PHOSPHO1, PHOSPHO2, PHPT1, PHRF1, PHTF1, PHTF2, PHYH, PHYHD1, PHYHIP, PHYHIPL,
PHYKPL, PI16, PI4K2A, PI4K2B, PI4KA, PI4KB, PIANP, PIAS1, PIAS2, PIAS3, PIAS4, PIBF1, PICALM, PICART1, PICK1, PICSAR, PID1, PIDD1, PIERCE1, PIERCE2, PIEZO1, PIEZO1P1, PIEZO2, PIF1, PIGA,
PIGB, PIGBOS1, PIGC, PIGF, PIGG, PIGH, PIGK, PIGL, PIGM, PIGN, PIGO, PIGP, PIGQ, PIGR, PIGS, PIGT, PIGU, PIGV, PIGW, PIGX, PIGZ, PIH1D1, PIH1D2, PIK3AP1, PIK3C2A,
PIK3C2B, PIK3C3, PIK3CA, PIK3CA-DT, PIK3CB, PIK3CD, PIK3CD-AS2, PIK3IP1, PIK3R1, PIK3R2, PIK3R3, PIK3R5, PIK3R5-DT, PIKFYVE, PILRA, PILRB, PIM1, PIM2, PIM3, PIMREG, PIN1, PIN1-DT, PIN4, PINK1, PINLYP,
PINX1, PIP4K2A, PIP4K2B, PIP4K2C, PIP4P1, PIP4P2, PIP5K1A, PIP5K1B, PIP5K1C, PIP5KL1, PIPOX, PIR, PIRT, PISD, PITHD1, PITPNA, PITPNA-AS1, PITPNB, PITPNC1, PITPNM1, PITPNM2, PITPNM2-AS1, PITRM1, PITX1, PITX1-AS1,
PITX2, PITX3, PIWIL2, PIWIL4, PIWIL4-AS1, PJA1, PJA2, PJVK, PKD1, PKD1L2, PKD1P6, PKD2, PKD2L2, PKDCC, PKIA, PKIB, PKIG, PKM, PKMP3, PKMYT1, PKN1, PKN2, PKNOX1, PKNOX2, PKNOX2-DT,
PKP2, PKP3, PKP4, PKP4-AS1, PLA2G12B, PLA2G15, PLA2G1B, PLA2G2F, PLA2G3, PLA2G4A, PLA2G4B, PLA2G4C, PLA2G4D, PLA2G4E-AS1, PLA2G6, PLA2G7, PLAA, PLAAT1, PLAAT3, PLAC8, PLAC9, PLAG1, PLAGL1, PLAGL2, PLAT,
PLAU, PLAUR, PLB1, PLBD2, PLCB2, PLCB3, PLCB4, PLCD1, PLCD3, PLCG1, PLCG1-AS1, PLCH1, PLCH2, PLCL1, PLCL2, PLCXD1, PLCXD2, PLCXD3, PLD1, PLD2, PLD3, PLD4, PLD5, PLD6, PLEC,
PLEKHA1, PLEKHA2, PLEKHA3, PLEKHA4, PLEKHA5, PLEKHA6, PLEKHA7, PLEKHA8, PLEKHA8P1, PLEKHB1, PLEKHB2, PLEKHD1, PLEKHF1, PLEKHF2, PLEKHG1, PLEKHG2, PLEKHG3, PLEKHG4, PLEKHG4B, PLEKHG5, PLEKHG6, PLEKHH1, PLEKHH2, PLEKHH3, PLEKHJ1,
PLEKHM1, PLEKHM1P1, PLEKHM2, PLEKHM3, PLEKHN1, PLEKHO1, PLEKHO2, PLGRKT, PLIN3, PLIN4, PLIN5, PLK1, PLK2, PLK3, PLK4, PLK5, PLLP, PLOD1, PLOD3, PLPBP, PLPP1, PLPP2, PLPP3, PLPP4, PLPP5,
PLPP6, PLPPR1, PLPPR2, PLPPR3, PLPPR5, PLPPR5-AS1, PLS1, PLS3, PLSCR1, PLSCR3, PLSCR4, PLTP, PLXDC1, PLXDC2, PLXNA1, PLXNA2, PLXNA3, PLXNA4, PLXNB1, PLXNB2, PLXNB3, PLXNC1, PLXND1, PM20D2, PMAIP1,
PMEL, PMEPA1, PMF1, PMF1-BGLAP, PML, PMM1, PMP22, PMPCA, PMPCB, PMS1, PMS2, PMS2CL, PMS2P3, PMS2P4, PMVK, PNCK, PNKD, PNKP, PNLDC1, PNLIPRP1, PNMA1, PNMA2, PNMA5, PNMT, PNO1,
PNOC, PNP, PNPLA1, PNPLA2, PNPLA3, PNPLA6, PNPLA7, PNPLA8, PNPO, PNRC1, PNRC1-DT, PNRC2, POC1A, POC5, PODNL1, PODXL, PODXL2, POFUT1, POFUT2, POFUT3, POFUT4, POGK, POGLUT1, POGLUT3, POGZ,
POLA1, POLA2, POLB, POLD1, POLD3, POLD4, POLDIP3, POLE, POLE2, POLE3, POLE4, POLG, POLG-DT, POLG2, POLH, POLI, POLK, POLL, POLM, POLN, POLR1A, POLR1B, POLR1C, POLR1E, POLR1F,
POLR1G, POLR1H, POLR1HASP, POLR2B, POLR2C, POLR2D, POLR2E, POLR2F, POLR2G, POLR2H, POLR2I, POLR2J, POLR2J3-UPK3BL2, POLR2J4, POLR2L, POLR2LP1, POLR2M, POLR3A, POLR3B, POLR3C, POLR3E, POLR3F, POLR3G, POLR3GL, POLR3H,
POLR3K, POLRMT, POM121, POM121C, POM121L13P, POMGNT1, POMGNT2, POMK, POMP, POMT1, POMT2, POMZP3, PON1, PON2, POP1, POP4, POP7, POPDC1, POPDC1-AS1, POR, PORCN, PORCN-DT, POT1, POU2AF1, POU2AF3,
POU2F1, POU2F2, POU2F3, POU3F1, POU3F2, POU4F1, POU4F2, POU4F3, POU5F1, POU5F2, POU6F1, PPA1, PPA2, PPAN, PPAN-P2RY11, PPARA, PPARD, PPARG, PPARGC1A, PPARGC1B, PPAT, PPCDC, PPCS, PPDPF, PPEF1,
PPFIA1, PPFIA2, PPFIA3, PPFIA4, PPFIBP1, PPFIBP2, PPHLN1, PPIA, PPIB, PPIC, PPID, PPIE, PPIEL, PPIF, PPIG, PPIH, PPIL1, PPIL3, PPIL4, PPIL6, PPIP5K2, PPL, PPM1A, PPM1B, PPM1D,
PPM1E, PPM1F, PPM1G, PPM1H, PPM1J, PPM1K, PPM1K-DT, PPM1L, PPM1M, PPM1N, PPME1, PPOX, PPP1CA, PPP1CB, PPP1CC, PPP1R10, PPP1R11, PPP1R12A, PPP1R12A-AS1, PPP1R12B, PPP1R12C, PPP1R13B, PPP1R13B-DT, PPP1R13L, PPP1R14A,
PPP1R14B, PPP1R14B-AS1, PPP1R14C, PPP1R15B, PPP1R16A, PPP1R16B, PPP1R18, PPP1R1B, PPP1R2, PPP1R21, PPP1R26, PPP1R26-AS1, PPP1R27, PPP1R35, PPP1R35-AS1, PPP1R36, PPP1R37, PPP1R3B, PPP1R3D, PPP1R3E, PPP1R3F, PPP1R3G, PPP1R7, PPP1R8, PPP1R9A,
PPP1R9B, PPP2CA, PPP2CB, PPP2R1A, PPP2R1B, PPP2R2A, PPP2R2B, PPP2R2C, PPP2R2D, PPP2R3A, PPP2R3C, PPP2R5A, PPP2R5B, PPP2R5C, PPP2R5D, PPP2R5E, PPP3CA, PPP3CA-DT, PPP3CB, PPP3CB-AS1, PPP3CC, PPP3R1, PPP4R1, PPP4R2, PPP4R3A,
PPP4R3B, PPP4R3B-DT, PPP4R4, PPP5C, PPP5D1P, PPP6C, PPP6R1, PPP6R2, PPP6R3, PPRC1, PPT1, PPT2, PPT2-EGFL8, PPTC7, PPWD1, PQBP1, PRAC1, PRAC2, PRADC1, PRADX, PRAF2, PRAG1, PRAM1, PRAME, PRAME-AS,
PRAMENP, PRANCR, PRAP1, PRB2, PRC1, PRCC, PRCD, PRCP, PRDM1, PRDM10, PRDM10-DT, PRDM11, PRDM12, PRDM15, PRDM16, PRDM16-DT, PRDM2, PRDM4, PRDM5, PRDM6, PRDM6-AS1, PRDM8, PRDX1, PRDX2, PRDX3,
PRDX4, PRDX5, PREB, PRECSIT, PRELID1, PRELID2, PRELID3A, PRELID3B, PRELP, PREP, PREPL, PREX1, PREX2, PRF1, PRH1, PRH1-PRR4, PRH2, PRICKLE1, PRICKLE2, PRICKLE3, PRIM1, PRIM2, PRIMA1, PRIMPOL, PRKAA1,
PRKAA2, PRKAB1, PRKAB1-AS1, PRKAB2, PRKACA, PRKACB, PRKAG1, PRKAG2, PRKAR1A, PRKAR1B, PRKAR1B-AS1, PRKAR2A, PRKAR2A-AS1, PRKAR2B, PRKCA, PRKCB, PRKCD, PRKCE, PRKCG, PRKCH, PRKCQ, PRKCQ-AS1, PRKCSH, PRKCZ, PRKCZ-DT,
PRKD1, PRKD2, PRKD3, PRKD3-DT, PRKDC, PRKG1, PRKG1-AS1, PRKG2, PRKN, PRKRA, PRKRIP1, PRLR, PRM3, PRMT1, PRMT2, PRMT2IP, PRMT3, PRMT5, PRMT5-DT, PRMT6, PRMT7, PRMT8, PRMT9, PRND, PRNP,
PRO1804, PROC, PROCA1, PROCR, PRODHLP, PROK1, PROK2, PROKR1, PROKR2, PROM1, PROM2, PROP1, PRORP, PRORSD1P, PROS1, PROSER2, PROSER2-AS1, PROSER3, PROX1, PROX1-AS1, PROZ, PRP4K, PRPF18, PRPF19, PRPF3,
PRPF31, PRPF38A, PRPF38B, PRPF39, PRPF39-DT, PRPF4, PRPF40A, PRPF40B, PRPF6, PRPF8, PRPH, PRPS1, PRPS2, PRPSAP1, PRPSAP2, PRR11, PRR12, PRR13, PRR14, PRR14L, PRR15, PRR16, PRR22, PRR29, PRR29-AS1,
PRR3, PRR35, PRR36, PRR4, PRR5, PRR5-ARHGAP8, PRR5L, PRR7, PRRC1, PRRC2A, PRRC2B, PRRC2C, PRRG2, PRRG4, PRRT1, PRRT2, PRRT3-AS1, PRRT4, PRRX1, PRRX2, PRSS16, PRSS22, PRSS23, PRSS27, PRSS29P,
PRSS30P, PRSS33, PRSS35, PRSS36, PRSS51, PRSS53, PRSS56, PRSS8, PRTFDC1, PRTG, PRTN3, PRUNE1, PRUNE2, PRX, PRXL2A, PRXL2B, PRXL2C, PSAP, PSAPL1, PSAT1, PSCA, PSD, PSD2, PSD2-AS1, PSD3,
PSD3-AS1, PSD4, PSEN1, PSEN2, PSENEN, PSG3, PSG4, PSG6, PSIP1, PSKH1, PSMA1, PSMA2, PSMA3, PSMA3-AS1, PSMA4, PSMA5, PSMA6, PSMA7, PSMB10, PSMB2, PSMB5, PSMB6, PSMB7, PSMB8, PSMB9,
PSMC1, PSMC2, PSMC3, PSMC3IP, PSMC4, PSMC5, PSMC6, PSMD10, PSMD11, PSMD12, PSMD13, PSMD14, PSMD14-DT, PSMD2, PSMD3, PSMD4, PSMD6, PSMD7, PSMD7-DT, PSMD8, PSMD9, PSME1, PSME2, PSME2P4, PSME3,
PSME3IP1, PSME4, PSMG1, PSMG2, PSMG3, PSMG3-AS1, PSMG4, PSORS1C1, PSORS1C2, PSPC1, PSPH, PSTK, PSTPIP1, PSTPIP2, PTAFR, PTAR1, PTBP1, PTBP2, PTBP3, PTCD1, PTCD2, PTCD3, PTCH1, PTCH2, PTCHD1,
PTCHD4, PTCSC2, PTDSS1, PTDSS2, PTEN, PTENP1, PTENP1-AS, PTER, PTF1A, PTGDS, PTGER1, PTGER2, PTGER3, PTGER4, PTGES, PTGES2, PTGES2-DT, PTGES3, PTGES3L, PTGES3L-AARSD1, PTGES3P4, PTGFR, PTGFRN, PTGIR, PTGIS,
PTGR1, PTGR2, PTGR3, PTGS1, PTGS2, PTH1R, PTH2, PTH2R, PTHLH, PTK2, PTK2B, PTK6, PTK7, PTMA, PTMS, PTOV1, PTOV1-AS1, PTP4A1, PTP4A2, PTP4A3, PTPA, PTPDC1, PTPMT1, PTPN1, PTPN11,
PTPN12, PTPN13, PTPN14, PTPN18, PTPN2, PTPN21, PTPN23, PTPN23-DT, PTPN3, PTPN4, PTPN5, PTPN6, PTPN7, PTPN9, PTPRA, PTPRB, PTPRCAP, PTPRD, PTPRD-AS1, PTPRD-DT, PTPRE, PTPRF, PTPRG, PTPRG-AS1, PTPRH,
PTPRJ, PTPRK, PTPRN, PTPRN2, PTPRO, PTPRR, PTPRS, PTPRT, PTPRT-AS1, PTPRT-DT, PTPRU, PTPRVP, PTPRZ1, PTRH1, PTRH2, PTRHD1, PTTG1, PTTG1IP, PTX3, PUDP, PUDPP3, PUF60, PUM1, PUM2, PUM3,
PURA, PURB, PURG, PURPL, PUS1, PUS10, PUS3, PUS7, PUS7L, PUSL1, PVALB, PVALEF, PVR, PVT1, PWP1, PWP2, PWWP2A, PWWP2B, PWWP3A, PXDC1, PXDN, PXK, PXMP2, PXMP4, PXN,
PXYLP1, PYCARD, PYCARD-AS1, PYCR1, PYCR2, PYCR3, PYGB, PYGL, PYGM, PYGO1, PYGO2, PYM1, PYROXD1, PYURF, PYY, PYY2, PZP, QARS1, QDPR, QKI, QNG1, QPCT, QPCTL, QPRT, QRFP,
QRFPR, QRICH1, QRICH2, QRSL1, QSER1, QSOX1, QSOX2, QTGAL, QTMAN, QTMAN-AS1, QTRT1, QTRT2, R3HCC1, R3HCC1L, R3HDM1, R3HDM2, R3HDM2-DT, R3HDM4, RAB10, RAB11A, RAB11B, RAB11B-AS1, RAB11FIP1, RAB11FIP2, RAB11FIP3,
RAB11FIP4, RAB11FIP5, RAB12, RAB13, RAB15, RAB17, RAB17-DT, RAB18, RAB19, RAB1A, RAB1B, RAB20, RAB21, RAB22A, RAB23, RAB24, RAB26, RAB27A, RAB28, RAB29, RAB2A, RAB2B, RAB30, RAB30-DT, RAB31,
RAB33A, RAB33B, RAB33B-AS1, RAB34, RAB35, RAB35-AS1, RAB36, RAB37, RAB38, RAB39A, RAB39B, RAB3A, RAB3D, RAB3GAP1, RAB3GAP2, RAB3IL1, RAB3IP, RAB3IP-DT, RAB40B, RAB40C, RAB43, RAB44, RAB4A, RAB4A-AS1, RAB4B,
RAB5A, RAB5B, RAB5C, RAB5IF, RAB6A, RAB6B, RAB7A, RAB7B, RAB8A, RAB8B, RAB9B, RABAC1, RABEP1, RABEP2, RABGAP1, RABGAP1L, RABGEF1, RABGGTA, RABL3, RABL6, RAC1, RAC2, RAC3, RACGAP1, RACK1,
RAD1, RAD17, RAD18, RAD21, RAD21-AS1, RAD21L1, RAD23A, RAD23B, RAD50, RAD51, RAD51-AS1, RAD51AP1, RAD51AP2, RAD51C, RAD51D, RAD52, RAD54L, RAD9A, RAD9B, RADIL, RAET1E, RAET1E-AS1, RAET1G, RAET1K, RAET1L,
RAET1M, RAF1, RAG1, RAI1, RAI1-AS1, RAI14, RAI2, RALA, RALB, RALBP1, RALGAPA1, RALGAPA2, RALGAPB, RALGDS, RALGPS1, RALY, RALYL, RAMP1, RAMP2, RAMP2-AS1, RAMP3, RAN, RANBP1, RANBP10, RANBP17,
RANBP2, RANBP3, RANBP3-DT, RANBP6, RANBP9, RANGAP1, RANGRF, RAP1A, RAP1B, RAP1GAP, RAP1GAP2, RAP1GDS1, RAP2A, RAP2B, RAP2C-AS1, RAPGEF1, RAPGEF2, RAPGEF3, RAPGEF4, RAPGEF4-AS1, RAPGEF5, RAPGEF6, RAPGEFL1, RAPH1, RARA,
RARA-AS1, RARB, RARG, RARRES1, RARS2, RASA1, RASA2, RASA3, RASA4, RASAL1, RASAL2, RASAL2-AS1, RASAL3, RASD1, RASD2, RASEF, RASGEF1A, RASGEF1B, RASGEF1C, RASGRF1, RASGRF1-AS1, RASGRF2, RASGRP1, RASGRP2, RASGRP4,
RASIP1, RASL10A, RASL10B, RASL11A, RASL11B, RASL12, RASSF1, RASSF1-AS1, RASSF10, RASSF2, RASSF3, RASSF3-AS1, RASSF4, RASSF5, RASSF7, RASSF8, RASSF8-AS1, RAVER1, RAVER2, RAX2, RB1, RB1-DT, RB1CC1, RBAK, RBAK-RBAKDN,
RBAKDN, RBBP4, RBBP5, RBBP6, RBBP7, RBBP8, RBBP8NL, RBBP9, RBFA, RBFOX1, RBFOX2, RBFOX3, RBIS, RBKS, RBL1, RBL2, RBM10, RBM11, RBM12, RBM12B, RBM12B-DT, RBM14, RBM14-RBM4, RBM15, RBM15-AS1,
RBM15B, RBM17, RBM18, RBM19, RBM20, RBM22, RBM24, RBM25, RBM26, RBM26-AS1, RBM27, RBM27-POU4F3, RBM28, RBM3, RBM33, RBM33-DT, RBM34, RBM38, RBM39, RBM4, RBM42, RBM43, RBM45, RBM47, RBM48,
RBM5, RBM6, RBM7, RBM8A, RBMS1, RBMS2, RBMS3, RBMS3-AS3, RBMX2, RBP1, RBP7, RBPJ, RBPMS, RBPMS-AS1, RBPMS2, RBSN, RBX1, RC3H1, RC3H1-DT, RC3H2, RCAN1, RCAN2, RCAN2-DT, RCAN3, RCBTB1,
RCBTB2, RCC1, RCC1L, RCC2, RCCD1, RCE1, RCHY1, RCL1, RCN1, RCN2, RCOR1, RCOR2, RCOR3, RD3, RDH10, RDH10-AS1, RDH11, RDH13, RDH5, RDH8, RDM1, RDM1P5, RDX, REC8, RECK,
RECQL, RECQL4, RECQL5, REEP1, REEP2, REEP3, REEP4, REEP5, REEP6, REL, REL-DT, RELA, RELB, RELCH, RELL1, RELL2, RELN, RELT, REM2, RENBP, REPIN1, REPIN1-AS1, REPS1, RER1, RERE,
RERG, RESF1, RESP18, REST, RET, RETREG1, RETREG1-AS1, RETREG2, RETREG3, RETSAT, REV1, REV3L, REX1BD, REXO1, REXO2, REXO4, REXO5, RF02164, RFC1, RFC2, RFC5, RFESD, RFFL, RFK, RFNG,
RFPL2, RFPL3, RFT1, RFTN1, RFWD3, RFX1, RFX2, RFX3, RFX4, RFX5, RFX5-AS1, RFX6, RFX7, RFXANK, RFXAP, RGCC, RGL1, RGL2, RGL3, RGMA, RGMB, RGMB-AS1, RGN, RGPD8, RGS10,
RGS12, RGS14, RGS16, RGS19, RGS2, RGS20, RGS3, RGS5, RGS6, RGS7, RGS7BP, RGS8, RGS9, RGS9BP, RHBDD1, RHBDD2, RHBDD3, RHBDF1, RHBDF1P1, RHBDF2, RHBDL2, RHBDL3, RHCE, RHCG, RHEB,
RHEX, RHNO1, RHOA, RHOB, RHOBTB1, RHOBTB2, RHOBTB3, RHOC, RHOD, RHOF, RHOG, RHOH, RHOQ, RHOT1, RHOT1P1, RHOT2, RHOU, RHPN1, RHPN1-AS1, RHPN2, RIBC1, RIBC2, RIC1, RIC3, RIC3-DT,
RIC8A, RICTOR, RIDA, RIF1, RIGI, RIIAD1, RILP, RILPL1, RILPL2, RIMKLB, RIMOC1, RIMS1, RIMS2, RIMS3, RIMS4, RIN1, RIN3, RING1, RINL, RIOK1, RIOK2, RIOK3, RIOX2, RIPK1, RIPK2,
RIPK4, RIPOR1, RIPOR2, RIPOR3, RIPOR3-AS1, RIPPLY2, RIT1, RITA1, RLF, RLIG1, RLIM, RLIMP1, RMC1, RMDN1, RMDN2, RMDN3, RMI1, RMI2, RMND1, RMND5A, RMND5B, RMP24, RMP64, RMRP, RN7SK,
RN7SKP113, RN7SKP114, RN7SKP148, RN7SKP167, RN7SKP175, RN7SKP276, RN7SL1, RN7SL105P, RN7SL254P, RN7SL263P, RN7SL274P, RN7SL346P, RN7SL380P, RN7SL403P, RN7SL468P, RN7SL475P, RN7SL484P, RN7SL521P, RN7SL525P, RN7SL546P, RN7SL585P, RN7SL614P, RN7SL649P, RN7SL653P, RN7SL657P,
RN7SL663P, RN7SL665P, RN7SL684P, RN7SL688P, RN7SL737P, RN7SL749P, RN7SL774P, RN7SL832P, RN7SL838P, RN7SL841P, RN7SL850P, RN7SL96P, RNA5S11, RNA5SP146, RNA5SP155, RNA5SP158, RNA5SP184, RNA5SP203, RNA5SP206, RNA5SP21, RNA5SP257, RNA5SP283, RNA5SP321, RNA5SP357, RNA5SP363,
RNA5SP377, RNA5SP392, RNA5SP408, RNA5SP409, RNA5SP416, RNA5SP417, RNA5SP420, RNA5SP421, RNA5SP422, RNA5SP423, RNA5SP425, RNA5SP44, RNA5SP471, RNA5SP486, RNA5SP492, RNA5SP493, RNA5SP531, RNA5SP89, RNASE1, RNASE11, RNASE4, RNASE8, RNASEH1, RNASEH1-DT, RNASEH2A,
RNASEH2B, RNASEH2C, RNASEK, RNASEK-C17orf49, RNASEL, RNASET2, RND1, RND2, RND3, RNF10, RNF103, RNF103-CHMP3, RNF11, RNF111, RNF113A, RNF114, RNF115, RNF121, RNF122, RNF123, RNF125, RNF126, RNF13, RNF130, RNF135,
RNF138, RNF139, RNF139-DT, RNF14, RNF141, RNF144A, RNF144B, RNF145, RNF148, RNF149, RNF150, RNF152, RNF157, RNF157-AS1, RNF166, RNF167, RNF168, RNF169, RNF170, RNF180, RNF182, RNF183, RNF185, RNF187, RNF19A,
RNF19B, RNF2, RNF207, RNF208, RNF212, RNF213, RNF213-AS1, RNF214, RNF215, RNF216-IT1, RNF216P1, RNF217, RNF220, RNF222, RNF223, RNF225, RNF227, RNF24, RNF25, RNF31, RNF32, RNF32-DT, RNF38, RNF39, RNF4,
RNF40, RNF41, RNF43, RNF44, RNF5, RNF6, RNF7, RNF8, RNFT1, RNFT1-DT, RNFT2, RNGTT, RNH1, RNMT, RNPC3-DT, RNPEP, RNPEPL1, RNPS1, RNU1-30P, RNU1-34P, RNU1-47P, RNU1-52P, RNU1-5P, RNU1-6P, RNU1-78P,
RNU11, RNU12, RNU2-17P, RNU2-2, RNU2-37P, RNU2-63P, RNU4-1, RNU4-41P, RNU4-60P, RNU4ATAC16P, RNU5B-1, RNU5B-4P, RNU5D-1, RNU5E-6P, RNU5F-1, RNU5F-2P, RNU5F-8P, RNU6-103P, RNU6-1065P, RNU6-1105P, RNU6-1160P, RNU6-1191P, RNU6-1226P, RNU6-1228P, RNU6-1234P,
RNU6-1252P, RNU6-1276P, RNU6-1305P, RNU6-1306P, RNU6-1311P, RNU6-155P, RNU6-180P, RNU6-2, RNU6-202P, RNU6-285P, RNU6-287P, RNU6-288P, RNU6-312P, RNU6-416P, RNU6-425P, RNU6-430P, RNU6-487P, RNU6-554P, RNU6-563P, RNU6-564P, RNU6-653P, RNU6-7, RNU6-724P, RNU6-752P, RNU6-781P,
RNU6-8, RNU6-819P, RNU6-859P, RNU6-87P, RNU6-881P, RNU6-89P, RNU6-9, RNU6-92P, RNU6-947P, RNU6-94P, RNU6-951P, RNU6-993P, RNU6ATAC, RNU7-1, RNU7-105P, RNU7-140P, RNU7-143P, RNU7-175P, RNU7-200P, RNU7-27P, RNU7-75P, RNVU1-1, RNVU1-14, RNVU1-15, RNVU1-21,
RNVU1-22, RNVU1-23, RNVU1-27, RNVU1-2A, RNVU1-3, RNVU1-4, RNVU1-6, RNY1P10, RNY3, RNY4, RO60, ROBO1, ROBO2, ROBO3, ROBO4, ROCK1, ROCK2, ROGDI, ROM1, ROMO1, ROPN1L, ROR1, ROR1-AS1, ROR2, RORA,
RORA-AS1, RORB, RORC, ROSSALIND, RP2, RP9P, RPA1, RPA2, RPA3, RPAIN, RPAP1, RPAP2, RPAP3, RPF2, RPGR, RPGRIP1, RPGRIP1L, RPH3A, RPH3AL, RPH3AL-AS1, RPIA, RPL10, RPL10A, RPL10P15, RPL10P9,
RPL12, RPL12P12, RPL13, RPL13A, RPL13P5, RPL14, RPL15, RPL17, RPL17-C18orf32, RPL17P43, RPL18, RPL18P12, RPL19, RPL19P3, RPL21P122, RPL21P125, RPL21P13, RPL22L1, RPL22P3, RPL23, RPL23A, RPL23AP11, RPL23AP5, RPL23AP79, RPL23AP8,
RPL23AP82, RPL24, RPL26, RPL26L1, RPL26L1-AS1, RPL26P29, RPL26P8, RPL27, RPL27A, RPL27P10, RPL28, RPL29, RPL3, RPL31P2, RPL31P29, RPL31P57, RPL32, RPL32P18, RPL32P27, RPL34, RPL34-DT, RPL35, RPL35A, RPL35AP17, RPL36,
RPL36A, RPL36A-HNRNPH2, RPL36AL, RPL37, RPL37A, RPL37A-DT, RPL38, RPL39, RPL39L, RPL3L, RPL41, RPL5, RPL6, RPL7, RPL7A, RPL7AP75, RPL7L1, RPL7L1P12, RPL7L1P8, RPL8, RPL9, RPLP0, RPLP0P2, RPLP1, RPLP2,
RPN1, RPP14, RPP25, RPP25L, RPP30, RPP38, RPP38-DT, RPP40, RPRD1A, RPRD1B, RPRD2, RPRM, RPS11, RPS12, RPS13, RPS14, RPS14P10, RPS15, RPS15A, RPS16, RPS16P7, RPS17, RPS19, RPS19BP1, RPS2,
RPS20, RPS20P28, RPS20P29, RPS20P33, RPS21, RPS24, RPS25, RPS26, RPS27, RPS27A, RPS27AP3, RPS27L, RPS28, RPS29, RPS2P28, RPS2P46, RPS3, RPS3A, RPS4X, RPS4XP11, RPS4XP16, RPS4XP8, RPS6, RPS6KA1, RPS6KA2,
RPS6KA3, RPS6KA4, RPS6KA5, RPS6KB1, RPS6KB2, RPS6KC1, RPS6KL1, RPS7, RPS8, RPS8P4, RPS9, RPSAP31, RPTOR, RPUSD1, RPUSD3, RPUSD4, RRAD, RRAGB, RRAGC-DT, RRAGD, RRAS, RRAS2, RREB1, RRM1, RRM2,
RRM2B, RRN3, RRN3P1, RRN3P3, RRP1, RRP12, RRP15, RRP1B, RRP7A, RRP7BP, RRP8, RRP9, RRS1, RSAD1, RSAD2, RSBN1, RSBN1L, RSF1, RSKR, RSL1D1, RSPH1, RSPH1-DT, RSPH14, RSPH3, RSPH6A,
RSPH9, RSPO1, RSPO2, RSPO3, RSPRY1, RSRC1, RSRC2, RSRP1, RSU1, RTBDN, RTCA, RTEL1, RTEL1-TNFRSF6B, RTF1, RTF2, RTKN, RTKN2, RTL10, RTL5, RTL6, RTL8A, RTL8B, RTL8C, RTL9, RTN1,
RTN2, RTN3, RTN4, RTN4IP1, RTN4R, RTN4RL1, RTN4RL1-AS1, RTN4RL2, RTP3, RTTN, RUBCN, RUBCNL, RUFY1, RUFY2, RUFY3, RUFY4, RUMY1, RUMY2, RUNDC1, RUNDC3A, RUNX1T1, RUNX2, RUNX3, RUSC1, RUSC1-AS1,
RUSC2, RUSF1, RUSF1-DT, RUVBL1, RUVBL1-AS1, RUVBL2, RWDD1, RWDD2A, RWDD3, RWDD3-DT, RWDD4, RXFP4, RXRA, RXRB, RXYLT1, RYK, RYR1, RYR2, RYR3, RYR3-DT, S100A1, S100A10, S100A11, S100A13, S100A14,
S100A15A, S100A16, S100A2, S100A3, S100A4, S100A5, S100A6, S100A9, S100B, S100PBP, S1PR1, S1PR2, S1PR5, SAAL1, SAC3D1, SACK1A, SACK1B, SACK1C, SACK1D, SACK1E, SACK1F, SACK1G, SACM1L, SACS, SAE1,
SAFB, SAFB2, SAG, SALL1, SALL2, SALL4, SAMD10, SAMD11, SAMD13, SAMD14, SAMD15, SAMD3, SAMD4A, SAMD4B, SAMD5, SAMD8, SAMHD1, SAMM50, SAMTOR, SANBR, SAP130, SAP18, SAP30, SAP30-DT, SAP30BP,
SAP30L, SAP30L-AS1, SAPCD1, SAPCD2, SAR1A, SAR1B, SARAF, SARDH, SARM1, SARNP, SARS1, SARS2, SART3, SASH1, SASS6, SAT1, SAT1-DT, SAT2, SATB1, SATB2, SATB2-AS1, SAV1, SAXO2, SAXO3, SAXO4,
SAXO5, SAXO6, SBDSP1, SBF1, SBF2, SBF2-AS1, SBK1, SBK2, SBNO1, SBNO1-AS1, SBNO2, SBSN, SC5D, SCAANT1, SCAF1, SCAF11, SCAF4, SCAF8, SCAI, SCAMP1, SCAMP1-AS1, SCAMP2, SCAMP3, SCAMP4, SCAMP5,
SCAND1, SCAND3, SCAND3-AS1, SCAP, SCAPER, SCARA3, SCARA5, SCARB1, SCARB2, SCARF1, SCARF2, SCARNA13, SCARNA16, SCARNA17, SCARNA2, SCART1, SCCPDH, SCD, SCD5, SCFD1, SCFD2, SCG3, SCG5, SCGB1D2, SCGB3A1,
SCHIP1, SCIN, SCIRT, SCLT1, SCLY, SCMH1, SCMH1-DT, SCML1, SCML2, SCN1B, SCN3B, SCN4A, SCN4B, SCN5A, SCN7A, SCN8A, SCN9A, SCNN1A, SCNN1B, SCNN1D, SCO1, SCO2, SCOC, SCP2, SCRIB,
SCRN3, SCRT1, SCTR, SCUBE1, SCUBE1-AS1, SCUBE1-AS2, SCUBE2, SCUBE3, SCYL1, SCYL2, SCYL2P1, SCYL3, SDAD1P1, SDC1, SDC2, SDC3, SDC4, SDCBP, SDCBP2, SDCBP2-AS1, SDCCAG8, SDE2, SDF2, SDF2L1, SDF4,
SDHA, SDHAF1, SDHAF3, SDHAF4, SDHAP1, SDHAP2, SDHAP3, SDHAP4, SDHB, SDHC, SDHD, SDK1, SDK1-AS1, SDK2, SDR16C5, SDR39U1, SDS, SDSL, SEC11A, SEC11C, SEC13, SEC14L1, SEC14L2, SEC14L5, SEC14L6,
SEC1P, SEC22A, SEC22B, SEC22C, SEC23A, SEC23A-AS1, SEC23IP, SEC24C, SEC24D, SEC31A, SEC31B, SEC61A1, SEC61A2, SEC61B, SEC61G, SEC61G-DT, SEC62, SEC63, SECISBP2, SECISBP2L, SECTM1, SEH1L, SEL1L, SEL1L2, SEL1L3,
SELE, SELENBP1, SELENOF, SELENOH, SELENOI, SELENOK, SELENOM, SELENOO, SELENOOLP, SELENOS, SELENOT, SELENOV, SELENOW, SELL, SEM1, SEMA3A, SEMA3B, SEMA3C, SEMA3D, SEMA3F, SEMA3G, SEMA4A, SEMA4B, SEMA4C, SEMA4D,
SEMA4F, SEMA4G, SEMA5B, SEMA6A, SEMA6B, SEMA6C, SEMA6D, SEMA7A, SENP1, SENP2, SENP3, SENP5, SENP6, SENP7, SENP8, SEPHS1, SEPSECS, SEPTIN1, SEPTIN10, SEPTIN11, SEPTIN12, SEPTIN2, SEPTIN3, SEPTIN4, SEPTIN5,
SEPTIN6, SEPTIN7, SEPTIN7-DT, SEPTIN7P13, SEPTIN7P2, SEPTIN7P9, SEPTIN8, SEPTIN9, SEPTIN9-DT, SERAC1, SERBP1, SERF2, SERGEF, SERHL, SERHL2, SERINC1, SERINC3, SERINC4, SERINC5, SERP1, SERPINA1, SERPINB1, SERPINB6, SERPINB8, SERPINE1,
SERPINE2, SERPING1, SERPINH1, SERPINI1, SERTAD1, SERTAD2, SERTAD3, SERTAD3-AS1, SERTAD4, SERTM1, SESN1, SESN2, SESN3, SESTD1, SET, SETBP1, SETBP1-DT, SETD1A, SETD1B, SETD2, SETD3, SETD4, SETD5, SETD6, SETD9,
SETDB1, SETDB2, SETMAR, SETX, SEZ6, SEZ6L, SEZ6L2, SF1, SF3A1, SF3A2, SF3A3, SF3B1, SF3B2, SF3B3, SF3B4, SF3B5, SFI1, SFMBT1, SFMBT2, SFN, SFPQ, SFR1, SFRP1, SFRP4, SFRP5,
SFSWAP, SFT2D1, SFT2D2, SFT2D3, SFTA1P, SFTPB, SFTPC, SFXN1, SFXN2, SFXN3, SFXN4, SFXN5, SGCA, SGCB, SGF29, SGIP1, SGK1, SGK3, SGMS2, SGO1, SGO2, SGPL1, SGPP1, SGPP2, SGSH,
SGSM1, SGSM2, SGSM3, SGTA, SGTB, SH2B1, SH2B2, SH2B3, SH2D2A, SH2D3A, SH2D3C, SH2D4A, SH2D5, SH2D6, SH2D7, SH3BGR, SH3BGRL, SH3BGRL2, SH3BGRL3, SH3BP1, SH3BP2, SH3BP4, SH3BP5, SH3BP5L, SH3D19,
SH3GL1, SH3GL2, SH3GL3, SH3GLB1, SH3GLB2, SH3KBP1, SH3PXD2A, SH3PXD2A-AS1, SH3PXD2B, SH3RF1, SH3RF2, SH3RF3, SH3TC1, SH3TC2, SH3YL1, SHANK1, SHANK2, SHARPIN, SHBG, SHC1, SHC2, SHC4, SHCBP1, SHD, SHF,
SHFL, SHH, SHISA2, SHISA3, SHISA4, SHISA5, SHISA7, SHISA8, SHISA9, SHISAL1, SHISAL2B, SHKBP1, SHLD1, SHLD2, SHLD3, SHMT1, SHMT2, SHOC2, SHOX2, SHPK, SHPRH, SHQ1, SHROOM1, SHROOM3, SHTN1,
SIAE, SIAH1, SIAH2, SIDT1, SIDT2, SIGIRR, SIGLEC10, SIGLEC7, SIGLEC9, SIGMAR1, SIK2, SIK3, SIL1, SIM1, SIM2, SIMC1, SIN3A, SIN3B, SINHCAF, SIPA1, SIPA1L1, SIPA1L3, SIRAL1, SIRAL2, SIRPA,
SIRT1, SIRT2, SIRT3, SIRT4, SIRT5, SIRT6, SIRT7, SIT1, SIVA1, SIX1, SIX2, SIX3, SIX3-AS1, SIX4, SIX5, SKA1, SKA2, SKA3, SKAP1, SKAP1-AS2, SKAP2, SKI, SKIC2, SKIC8, SKIDA1,
SKIL, SKOR1, SKP1, SKP2, SLA, SLA2, SLAIN1, SLAIN2, SLBP, SLC10A3, SLC10A4, SLC10A7, SLC11A2, SLC12A1, SLC12A2, SLC12A2-DT, SLC12A4, SLC12A5, SLC12A5-AS1, SLC12A6, SLC12A7, SLC12A8, SLC12A9, SLC12A9-AS1, SLC13A2,
SLC13A4, SLC13A5, SLC15A1, SLC15A2, SLC15A3, SLC15A4, SLC16A1, SLC16A10, SLC16A11, SLC16A13, SLC16A14, SLC16A2, SLC16A3, SLC16A4, SLC16A5, SLC16A7, SLC16A9, SLC17A5, SLC17A7, SLC17A9, SLC18A2, SLC18A3, SLC18B1, SLC19A1, SLC19A2,
SLC19A3, SLC1A1, SLC1A2, SLC1A2-AS2, SLC1A3, SLC1A3-AS1, SLC1A5, SLC1A6, SLC20A1, SLC20A2, SLC22A11, SLC22A15, SLC22A17, SLC22A23, SLC22A31, SLC22A4, SLC22A5, SLC22A7, SLC23A1, SLC23A2, SLC23A3, SLC24A1, SLC24A3, SLC24A4, SLC25A1,
SLC25A10, SLC25A11, SLC25A12, SLC25A13, SLC25A14, SLC25A15, SLC25A16, SLC25A17, SLC25A18, SLC25A18P1, SLC25A19, SLC25A20, SLC25A21, SLC25A22, SLC25A23, SLC25A24, SLC25A25, SLC25A27, SLC25A28, SLC25A29, SLC25A3, SLC25A30, SLC25A32, SLC25A33, SLC25A34,
SLC25A35, SLC25A36, SLC25A37, SLC25A39, SLC25A4, SLC25A40, SLC25A41, SLC25A42, SLC25A43, SLC25A44, SLC25A45, SLC25A48, SLC25A5, SLC25A5-AS1, SLC25A51, SLC25A51P4, SLC25A53, SLC25A6, SLC26A10P, SLC26A11, SLC26A2, SLC26A5, SLC26A6, SLC26A9, SLC27A1,
SLC27A2, SLC27A3, SLC27A4, SLC27A5, SLC27A6, SLC28A2-AS1, SLC29A1, SLC29A2, SLC29A3, SLC29A4, SLC2A1, SLC2A1-DT, SLC2A10, SLC2A11, SLC2A12, SLC2A13, SLC2A14, SLC2A3, SLC2A4, SLC2A4RG, SLC2A6, SLC2A8, SLC2A9, SLC30A1, SLC30A10,
SLC30A2, SLC30A3, SLC30A4, SLC30A5, SLC30A6, SLC30A6-DT, SLC30A7, SLC31A1, SLC31A2, SLC32A1, SLC33A1, SLC33A2, SLC34A3, SLC35A1, SLC35A2, SLC35A3, SLC35A4, SLC35A5, SLC35B1, SLC35B2, SLC35B3, SLC35B4, SLC35C1, SLC35D1, SLC35D2,
SLC35D3, SLC35D4, SLC35E1, SLC35E2B, SLC35E3, SLC35E4, SLC35F1, SLC35F2, SLC35F3, SLC35F4, SLC35F5, SLC35F6, SLC35G1, SLC35G2, SLC35H1, SLC36A1, SLC36A2, SLC36A3, SLC36A4, SLC37A1, SLC37A2, SLC37A3, SLC37A4, SLC38A1, SLC38A10,
SLC38A11, SLC38A12, SLC38A2, SLC38A2-AS1, SLC38A4, SLC38A4-AS1, SLC38A5, SLC38A6, SLC38A7, SLC38A8, SLC38A9, SLC39A1, SLC39A10, SLC39A11, SLC39A13, SLC39A14, SLC39A2, SLC39A3, SLC39A4, SLC39A6, SLC39A7, SLC39A8, SLC39A9, SLC3A2, SLC40A1,
SLC41A1, SLC41A2, SLC41A3, SLC41A3-AS1, SLC43A1, SLC43A2, SLC44A1, SLC44A2, SLC44A3, SLC44A3-AS1, SLC44A4, SLC45A1, SLC45A3, SLC45A4, SLC46A1, SLC46A2, SLC46A3, SLC47A1, SLC47A1P1, SLC47A2, SLC48A1, SLC49A4, SLC4A1, SLC4A11, SLC4A1AP,
SLC4A2, SLC4A3, SLC4A4, SLC4A7, SLC4A8, SLC4A8-AS1, SLC50A1, SLC51A, SLC51B, SLC52A2, SLC52A3, SLC5A1, SLC5A2, SLC5A3, SLC5A4-AS1, SLC5A5, SLC5A6, SLC60A1, SLC61A1, SLC66A1, SLC66A2, SLC66A3, SLC67A1, SLC67A1-AS, SLC67A2,
SLC68A1, SLC6A1, SLC6A11, SLC6A12, SLC6A12-AS1, SLC6A13, SLC6A15, SLC6A17, SLC6A18, SLC6A19, SLC6A2, SLC6A6, SLC6A7, SLC6A8, SLC6A9, SLC71A1, SLC71A2, SLC71A3P, SLC75A1, SLC7A1, SLC7A10, SLC7A2, SLC7A3, SLC7A5, SLC7A5-AS1,
SLC7A5P1, SLC7A6, SLC7A6OS, SLC7A7, SLC7A8, SLC8A1, SLC8A2, SLC8A3, SLC8B1, SLC9A1, SLC9A2, SLC9A3, SLC9A3-OT1, SLC9A3P2, SLC9A5, SLC9A6, SLC9A7, SLC9A7P1, SLC9A8, SLC9B1, SLC9D1, SLCO2A1, SLCO2B1, SLCO3A1, SLCO4A1,
SLCO4C1, SLCO5A1, SLCO5A1-AS1, SLF1, SLF2, SLFN11, SLFN13, SLFN5, SLFNL1, SLIT1, SLIT2, SLIT3, SLITRK3, SLITRK5, SLK, SLMAP, SLN, SLTM, SLU7, SLX4, SLX9, SMAD1, SMAD2, SMAD3, SMAD4,
SMAD5, SMAD6, SMAD7, SMAD9, SMAGP, SMAP1, SMAP2, SMARCA1, SMARCA2, SMARCA4, SMARCA5, SMARCAD1, SMARCAD1-DT, SMARCAL1, SMARCB1, SMARCC2, SMARCD1, SMARCD2, SMARCD3, SMARCE1, SMC1A, SMC1B, SMC2, SMC3, SMC4,
SMC5, SMC6, SMCHD1, SMCO4, SMCR8, SMDT1, SMG1, SMG1P1, SMG1P3, SMG1P5, SMG5, SMG6, SMG7, SMG7-AS1, SMG8, SMG9, SMIM1, SMIM10, SMIM10L2A, SMIM10L2B, SMIM12, SMIM13, SMIM14, SMIM14-DT, SMIM15,
SMIM19, SMIM20, SMIM22, SMIM24, SMIM26, SMIM29, SMIM29-AS1, SMIM30, SMIM32, SMIM36, SMIM43, SMIM45, SMIM5, SMIM7, SMKR1, SMNDC1, SMO, SMOC1, SMOC2, SMOX, SMPD1, SMPD2, SMPD3, SMPD4, SMPD4BP,
SMPD4P2, SMS, SMTN, SMTNL2, SMU1, SMUG1, SMURF1, SMURF2, SMYD2, SMYD3, SMYD4, SMYD5, SNAI1, SNAI3, SNAI3-AS1, SNAP23, SNAP25-AS1, SNAP29, SNAP47, SNAP91, SNAPC1, SNAPC2, SNAPC3, SNAPC4, SNAPC5,
SNAPIN, SNCA, SNCA-AS1, SNCAIP, SNCB, SNCG, SND1, SNED1, SNF8, SNHG1, SNHG10, SNHG11, SNHG12, SNHG16, SNHG17, SNHG20, SNHG21, SNHG28, SNHG29, SNHG31, SNHG32, SNHG33, SNHG4, SNHG7, SNHG8
